Organism: Danio rerio
Source: Gene Ontology annotations
Aspect: molecular function
Evidence codes: IEA electronic annotation

Genes annotated directly (2):
- atp13a1 (ATPase 13A1): enables, IEA
- atp13a3 (ATPase 13A3): enables, IEA

Further genes annotated to more specific terms (13):
atp1a3a, atp2a1l, atp2a2a, atp2a2b, atp2a3, atp2b1a, atp2b1b, atp2b2, atp2b3a, atp2b3b, atp2c1, atp7b, si:dkey-28b4.8

GO term: P-type transmembrane transporter activity
Primary active transporter that auto-phosphorylates (hence P) at a key conserved aspartate residue, generating a conformational change that allows transport of the substrate. Hydrolysis of the phosphorylated Asp residue, catalyzed by the actuator (A) domain, results in another state with occluded substrates. Upon dissociation of Mg2+ and Pi, the enzyme reverts to the initial state, in which the counter-transported substrate is released into the cytosol.
Identifier: GO:0140358
Synonyms: E1-E2 ATPase; P-type ATPase
Parent terms: is a ATPase-coupled transmembrane transporter activity
Child terms with annotated genes: P-type ion transporter activity (14)
